Organism: Homo sapiens
Source: Enrichr library DisGeNET
Set type: genes associated with a disease
Resource: https://www.disgenet.org

Genes (363):
ABCB1, ABCC1, ACP5, ADAM11, AICDA, AKT1, ALL1, APEX1, ATF3, ATF7IP, ATL2, ATL3, ATM, ATN1, ATR, BAK1, BAX, BCL10, BCL11B, BCL2, BCL2A1, BCL2L1, BCL3, BCR, BIRC2,
BIRC3, BIRC5, BMP6, CA9, CADM1, CAPN2, CASP3, CASP9, CBFA2T2, CCL1, CCL19, CCL2, CCL22, CCL28, CCL4, CCL4L1, CCL4L2, CCL5, CCNB1, CCND1, CCND2, CCR4, CCR7, CCR9, CD151,
CD209, CD247, CD34, CD38, CD3D, CD40LG, CD44, CD52, CD69, CDC20, CDK6, CDKN1A, CDKN1B, CDKN1C, CDKN2A, CDKN2B, CDKN2D, CDKN3, CDR3, CEBPE, CHUK, CIB1, CIB2, CILK1, CMC4,
CNKSR3, CNTN2, CREB1, CRP, CXCL8, CXCR4, CYLD, DCTN6, DEPTOR, DLL1, DNMT3A, DNTT, E2F4, EGLN2, EGR3, EIF4E, EIF4G1, ELF2, EPCAM, ERVK-18, ERVK-20, ERVW-1, ETV6, EZH2, F9,
FAS, FASLG, FBXO7, FBXW7, FCGR3A, FCGR3B, FCGRT, FOS, FOSB, FOSL2, FOXE3, FOXP3, FUT4, GIN1, GORASP1, GZMM, HBZ, HCAR3, HERPUD1, HES1, HGF, HIPK3, HLA-A, HLA-G, HMGB1,
HNRNPA1, HSP90AA1, IARS1, ICAM1, IFI27, IFNA1, IFNA13, IFNG, IFT172, IGFBP7, IGHV3-69-1, IGHV3OR16-7, IKBKB, IL10, IL13, IL15, IL15RA, IL1A, IL1B, IL2, IL23A, IL2RA, IL2RB, IL2RG, IL3,
IL32, IL4, IL4R, IL5, IL6, IL7, IL9, IRF4, ISG20, ISYNA1, ITGAL, ITGB1, ITGB2, ITGB7, JAK1, JAK2, JAK3, JARID2, JUN, JUNB, JUND, KAT2B, KLF17, KLF4, KMT2A,
KMT2C, KRT20, KRT7, LAIR1, LBR, LCK, LDB1, LIF, LMO1, LMO2, LOC102723407, LOC105379528, LOC390714, LONP1, LRP1, LRSAM1, LYL1, LYN, MADCAM1, MAGI1, MCL1, MDM2, MDM4, MEF2C, MEN1,
MET, MIB2, MIR106A, MIR126, MIR146A, MIR155, MIR31, MLH1, MMP2, MMP7, MMP9, MRC1, MRPL28, MS4A1, MSH2, MSH3, MSH6, MTAP, MTCP1, MVP, MYADM, MYB, MYC, NCAM1, NFKB1,
NOMO1, NOS2, NOTCH1, NOTCH3, NOX5, NPY, NR0B2, NRAS, NRK, NXT1, PBK, PCNA, PDCD1, PDIK1L, PHF20, PIAS3, PIK3CA, PIK3CB, PIK3CD, PIK3CG, PIM1, PIM3, PLEK, PMS1, PNP,
POT1, PRDM16, PSMB6, PSMD9, PTCH2, PTCRA, PTEN, PTH, PTHLH, PTPA, PTPN13, PTPN2, PTPN6, PTPRA, PVT1, QRSL1, RAC1, RAG2, RANBP3, RASGRP1, REG1A, RELA, RGS1, RPL17, RPS6KA3,
RPSA, RUNX1, S100A1, S100B, SACM1L, SATB1, SCLY, SELL, SEMA6A, SERPINH1, SH2D1A, SHB, SIRT1, SLC12A9, SNAP25, SNCA, SOAT1, SOCS1, SPATA2, SPOCK3, SPTAN1, STAT1, STAT3, STAT5A, STAT5B,
SUB1, SYK, SYT1, TAF8, TAL1, TALDO1, TARP, TARS1, TBC1D9, TBPL1, TBPL2, TCL1A, TCL1B, TCL4, TCL6, TCTA, TERF1, TERF2, TERT, TET2, TGFB1, THBS1, TICAM2, TINF2, TLR4,
TLX1, TLX3, TMED7, TMED7-TICAM2, TMEM132D, TMSB4X, TNF, TNFRSF4, TNFRSF8, TNFSF10, TNFSF11, TP53, TRA, TRAC, TRAJ60, TRB, TRBC1, TRBV16, TRBV20OR9-2, TRG, TRGC1, TRGV3, TSPO, TXN, TXNIP,
TYR, UBL5, USP44, VAC14, VCAM1, VEGFA, WNK1, WNT5A, YY1, ZEB1, ZFP69B, ZNF282, ZNRD2

Gene set: Leukemia, T-Cell
